Organism: Mus musculus
Source: Enrichr library MGI Mammalian Phenotype 2017
Set type: genes associated with a phenotype

Genes (12):
- Bmp4 (bone morphogenetic protein 4)
- Col4a1 (collagen, type IV, alpha 1)
- Col4a3 (collagen, type IV, alpha 3)
- Efna5 (ephrin A5)
- Flna (filamin, alpha)
- Foxc1 (forkhead box C1)
- Gja1 (gap junction protein, alpha 1)
- Grb7 (growth factor receptor bound protein 7)
- Jag1 (jagged 1)
- Lmx1b (LIM homeobox transcription factor 1 beta)
- Pax6 (paired box 6)
- Sirt1 (sirtuin 1)

Gene set: MP:0001319 irregularly shaped pupil
